ae3
Homo sapiens, Enrichr library Jensen TISSUES

Set type: genes or proteins expressed in a tissue or cell type
Resource: http://tissues.jensenlab.org/

Genes (54):
- TNFRSF8 (TNF receptor superfamily member 8)
- MME (membrane metalloendopeptidase)
- GFAP (glial fibrillary acidic protein)
- CALB2 (calbindin 2)
- CDH1 (cadherin 1)
- KRT5 (keratin 5)
- UPK3A (uroplakin 3A)
- EWSR1 (EWS RNA binding protein 1)
- FOXK1 (forkhead box K1)
- CALD1 (caldesmon 1)
- CD99 (CD99 molecule (Xg blood group))
- TP53 (tumor protein p53)
- CD34 (CD34 molecule)
- ENO2 (enolase 2)
- KRT20 (keratin 20)
- SLC4A3 (solute carrier family 4 member 3)
- CEACAM5 (CEA cell adhesion molecule 5)
- TFE3 (transcription factor binding to IGHM enhancer 3)
- SSX1 (SSX family member 1)
- KRT13 (keratin 13)
- CD68 (CD68 molecule)
- KRT17 (keratin 17)
- NCAM1 (neural cell adhesion molecule 1)
- PTPRC (protein tyrosine phosphatase receptor type C)
- SS18 (SS18 subunit of BAF chromatin remodeling complex)
- EPCAM (epithelial cell adhesion molecule)
- PTGER4 (prostaglandin E receptor 4)
- KRT8 (keratin 8)
- ERBB2 (erb-b2 receptor tyrosine kinase 2)
- AMACR (alpha-methylacyl-CoA racemase)
- CA9 (carbonic anhydrase 9)
- KRT10 (keratin 10)
- SLC4A2 (solute carrier family 4 member 2)
- MLANA (melan-A)
- SYP (synaptophysin)
- B3GAT1 (beta-1,3-glucuronyltransferase 1)
- NKX2-1 (NK2 homeobox 1)
- KITLG (KIT ligand)
- FBXO8 (F-box protein 8)
- KRT18 (keratin 18)
- MYOG (myogenin)
- WT1 (WT1 transcription factor)
- KIT (KIT proto-oncogene, receptor tyrosine kinase)
- KRT19 (keratin 19)
- SLC4A9 (solute carrier family 4 member 9)
- SSX2B (SSX family member 2B)
- HBA1 (hemoglobin subunit alpha 1)
- PGR (progesterone receptor)
- KRT14 (keratin 14)
- OSCAR (osteoclast associated Ig-like receptor)
- PAX8 (paired box 8)
- KRT16 (keratin 16)
- SMARCB1 (SWI/SNF related BAF chromatin remodeling complex subunit B1)
- CHGA (chromogranin A)
